Organism: Escherichia coli K-12
Source: Enrichr library PPI Hub Proteins
Set type: proteins that physically interact with the named protein or belong to its complex
Resource: http://amp.pharm.mssm.edu/X2K

Genes (122):
- cadA
- cheW
- clpB (ClpB80;chaperone protein ClpB)
- clpP (ATP-dependent Clp protease proteolytic subunit)
- CMEC
- pepA (aminopeptidase A/I)
- crp (DNA-binding transcriptional dual regulator CRP)
- cspA
- cspC
- cspD
- cspE
- CTSE
- cysS
- deaD
- nrdR (NrdR transcriptional repressor)
- dnaA
- dnaB
- dnaJ (chaperone protein DnaJ)
- DSBI
- dusC
- eno
- fabI
- cca (fused CCA tRNA nucleotidyltransferase/phosphohydrolase)
- fkpB
- fliI (flagellar export ATPase FliI)
- fliM
- flxA
- ftsE
- ftsZ
- glmM
- prs (ribose-phosphate diphosphokinase)
- greA
- cspB (cold shock-like protein CspB)
- hda
- holB
- holC
- hslR
- hslU
- hybC
- HYDA2
- infC
- ispA
- ispF
- hslO (molecular chaperone Hsp33)
- kdsA
- leuS (leucine--tRNA ligase)
- lepA
- fis (DNA-binding transcriptional dual regulator Fis)
- livJ
- lolA
- lpxA
- lpxD
- lysU
- MAF7
- fabD
- metA
- MLOB
- mnmE
- mukB
- murA
- nuoN
- nusB
- nusG
- tsaD (N(6)-L-threonylcarbamoyladenine synthase, TsaD subunit)
- parC
- pck
- dps (DNA protection during starvation protein)
- plsB
- ppa
- prfB
- pth (peptidyl-tRNA hydrolase)
- pyrH
- queC
- rcsB
- rhlB
- rhlE
- tsaC
- ribB (3,4-dihydroxy-2-butanone-4-phosphate synthase)
- rlmB
- rlmN
- rluB
- rluD
- rne
- rnpA
- rplD
- rplJ
- rpoA
- rpoB
- rpoC
- rpoN
- rpoZ
- rpsE
- rsgA
- rsmH
- rsuA
- ruvB
- map (methionine aminopeptidase)
- ssb (ssDNA-binding protein)
- clpA (ATP-dependent Clp protease ATP-binding subunit ClpA)
- spoT (bifunctional (p)ppGpp synthase/hydrolase SpoT)
- thrS
- tig
- tilS
- holE (DNA polymerase III subunit theta)
- topA
- trpB
- ulaR
- uvrC
- waaA
- waaF
- yacL
- yajD
- ybaK
- ybaZ
- yceD
- yciA
- yciU
- prmB
- yfhM
- patZ
- yggS
- yifN

Set: RPSJ
